# protein K48-linked deubiquitination

Organism: Homo sapiens
Source: Gene Ontology annotations
Aspect: biological process
Evidence codes: IDA direct assay; IEA electronic annotation; IMP mutant phenotype; ISS sequence or structural similarity

A protein deubiquitination process in which a K48-linked ubiquitin chain, i.e. a polymer of ubiquitin formed by linkages between lysine residues at position 48 of the ubiquitin monomers, is removed from a protein.

Genes annotated directly (26):
- USP27X (ubiquitin specific peptidase 27 X-linked): involved in, IDA PMID:31534008; ISS; IEA
- MINDY4B (MINDY family member 4B): involved in, IEA
- USP8 (ubiquitin specific peptidase 8): involved in, IDA PMID:16520378
- ATXN3 (ataxin 3): involved in, IDA PMID:22970133
- OTUB1 (OTU deubiquitinase, ubiquitin aldehyde binding 1): involved in, IDA PMID:18954305; IDA PMID:19211026; IDA PMID:23827681; IEA
- USP5 (ubiquitin specific peptidase 5): involved in, IMP PMID:19098288
- YOD1 (YOD1 deubiquitinase): involved in, IDA PMID:19818707; IDA (has input ZNF746) PMID:21376232; IMP (part of negative regulation of retrograde protein transport, ER to cytosol) PMID:24068323; IMP PMID:27753622
- OTUD4 (OTU deubiquitinase 4): involved in, IDA PMID:23827681
- MINDY3 (MINDY lysine 48 deubiquitinase 3): involved in, IEA
- OTUB2 (OTU deubiquitinase, ubiquitin aldehyde binding 2): involved in, IDA PMID:18954305; IDA PMID:23827681; IEA
- TNFAIP3 (TNF alpha induced protein 3): involved in, IDA PMID:23827681
- USP33 (ubiquitin specific peptidase 33): involved in, IDA PMID:19363159; IEA
- USP29 (ubiquitin specific peptidase 29): involved in, ISS
- USP25 (ubiquitin specific peptidase 25): involved in, IMP PMID:18538659
- USP34 (ubiquitin specific peptidase 34): involved in, IDA PMID:21383061
- OTUD5 (OTU deubiquitinase 5): involved in, IDA PMID:22245969; IDA PMID:23827681; IMP PMID:33523931
- USP17L2 (ubiquitin specific peptidase 17 like family member 2): involved in, IMP PMID:19188362; IMP PMID:20368735
- BAP1 (BRCA1 associated deubiquitinase 1): involved in, IMP PMID:19188440
- OTUD3 (OTU deubiquitinase 3): acts upstream of or within, IDA PMID:26280536 | involved in, IDA (part of cellular response to nutrient levels; part of protein stabilization) PMID:35675826
- USP7 (ubiquitin specific peptidase 7): involved in, ISS
- USP20 (ubiquitin specific peptidase 20): involved in, IDA PMID:19424180; IEA
- MINDY4 (MINDY lysine 48 deubiquitinase 4): involved in, IEA
- OTUD7B (OTU deubiquitinase 7B): involved in, IDA PMID:21097510; ISS; IEA
- VCPIP1 (valosin containing protein interacting protein 1): involved in, IDA PMID:23827681
- USP37 (ubiquitin specific peptidase 37): involved in, IDA PMID:21596315
- USP14 (ubiquitin specific peptidase 14): involved in, IMP PMID:18162577

Identifier: GO:0071108
Parent terms: is a protein deubiquitination
